Organism: Homo sapiens
Source: ChEA3 tissue library, fibroblast
Content: genes co-expressed with the factor in samples of this tissue

Co-expressed genes (300):
TPTE2P3 RP11-445O16.2 OR2H2 RNFT1P2 RPS24P1 RP11-368J22.2 GOLGA2P3Y PRDX2P1 RPS11P1 OR7E129P SEPTIN7P4 RP11-438N5.4 GLULP6 EVX2 CNN2P11 CTC-459F4.6 TP73 CPSF4L RP11-322A17.1 RP11-447G11.1 RP11-362F19.2 AC016724.6 RBMX2P2 AKR1B1P2 CFAP126
TAS2R31 COX5BP2 ASB9P1 PVRIG2P UBQLNL RPS23P2 UQCRHP2 POGLUT1 RP11-18B16.1 RPL36AP45 PRPS2 EEF1A1P3 UMPS RP11-162A12.3 KARS1P2 RNF11P2 OTOS SEPTIN7P5 BRD7P1 RP11-737F10.1 CTC-359D24.3 RP11-758G22.2 SUB1P3 OR7E91P RPL23AP86
RP11-18B3.3 IMPDH1P6 MRPL2P1 ZNF280C AC097463.1 RPL36AP41 POM121L10P MRPS16P2 TAF1B RP5-998G20.1 RP1-136J15.1 RP11-552O4.2 RPL36P19 AC019097.7 MBLAC2 RP11-729L2.2 BTF3P11 MTPAP HMGN2P28 ZNF420 RP11-144O23.8 LDHC RP11-677M14.6 ZNF124 RP1-292L20.2
RP11-589F5.4 B3GALNT1P1 RP11-569D9.5 RP11-486M3.2 RPS10P21 RPL23AP18 RP11-453D16.2 AL049758.2 COX6CP3 HMGN2P24 BTBD10 AC093166.1 SMU1 RP11-136C24.3 AXL RP1-102G20.4 EXOSC8 MRPS31P5 RP4-814D15.2 ANGPTL8 RP11-446P9.1 UBE2L2 CTA-150C2.20 AC007618.3 PSMB4
SPATA45 OR52H1 RP11-697E2.9 RP3-354N19.3 PBOV1 RP11-120I21.3 TMEM126A RP11-719N22.1 CWC27 ZSCAN5B ING3 TXNL1 C17orf78 PRUNE1P1 RP11-336N8.3 RBMX2P1 AC072052.7 THAP9 OR7E2P RP11-490K7.4 PCNP CD300LD HNRNPH1 RP11-344L21.1 PPP3CA
ELOCP21 SUMO2P14 CTC-224D3.1 RP11-495P10.10 TSN KLRB1 NFU1P2 UTP15 RP11-182J1.14 ZCCHC7 TAF7 HNRNPA1P50 RPS27P25 LVRN KRABD1 RPL23AP53 TULP2 ZNF2 PSMB3 AEBP2 ZNF555 RAP1GDS1 DLD AC097711.1 TXLNA
INTS7 AKR1C7P RP11-668G10.2 CERS5 PISD PRSS1 CNOT9 CD19 H2AZP1 AC009237.2 SEH1L EEF1B2P4 RP11-64K7.1 TMEM128 GUSBP1 ZNF600 PROK1 SEMA3A TEX35 TMEM209 RP11-1G11.2 NOL8 RP11-533K11.1 CAPZA1 GOLGA6L7
XXBAC-B444P24.10 DCAF13P1 NIPAL4 SNRPEP2 RP3-406A7.5 RIPPLY2 LGALS4 PDCL3 LMLN HMGN2P31 RP11-646I19.1 AC068491.3 AC005019.2 PILRA RP11-571F15.2 ZNF480 KCTD6 AP000436.4 ARID2 LINC00431 PTCHD4 C1DP4 RARS2 TRIAP1 DUSP11
EIF3LP2 TEFM RP11-344P13.3 RP11-7F18.1 SACK1C SAXO1 RP11-185N2.1 RP11-1378G18.1 TMEM33 ZFX PRDX3 CYB561D2 CIAO2A AC254944.1 TMEM60 RPL21P129 EMC4 DTX2P1 CDC26 PPIL1P1 INTS12 CHRNA5 ALG1L5P RPS26P47 ZNF669
ZNF250 TRAPPC2 SAR1A ENPP4 CCDC54 MTND2P31 RP11-409C19.2 CEP85 AC019084.7 RP11-529H22.1 CTC-278L1.1 SLC35B3 BARD1 PCNPP3 RP11-532F6.2 AC011816.1 RP11-588H23.5 SYS1 CASP7 RP11-1134I14.2 VN1R78P RP11-1281K21.3 CDK2AP2P1 OR8B1P PA2G4P4
ZCWPW2 CLPSL1 KATNBL1P2 HMGB3P10 BIN3 HSP90AA6P TSEN15P2 RP11-500M8.7 XAGE5 OR6V1 MTND6P13 GTF3AP5 ASMT COQ9 RPL12P21 RP11-602M11.4 LSM12 UTP11 VMA21 XRRA1 SCAPER SYCP2L COX6CP6 RBM17P1 LDHAL6A
TMIE RP4-743O11.1 ZNF585A RPL23AP80 WDR89 TYW1B RP11-508N12.3 DMRTC1B MAD2L1BP SPECC1L-ADORA2A DNAJC17 RTCB RP11-1072N2.2 PSMB5 MTND3P1 SEPTIN7 RPF1 FAM166AP3 AC105402.2 DELEC1 TUBB8P11 LDHBP2 SDHB TMEM169 NPM1P32

Transcription factor: ZNF77 (zinc finger protein 77)
